Organism: Homo sapiens
Source: Harmonizome dataset CTD Gene-Chemical Interactions
Set type: chemical
Association: gene-chemical associations by manual literature curation
Measurement: association by literature curation

Genes (7):
ESR1, ESR2, IL4, MAPK1, MAPK3, NR1I3, PRL

Gene set: 4-ethylphenol
A member of the class of phenols carrying an ethyl substituent at position 4. (Chemical Entities of Biological Interest Ontology, CHEBI_49584)
Link: http://ctdbase.org/detail.go?type=chem&acc=C042291
